Organism: Canis lupus familiaris
Source: Gene Ontology annotations
Aspect: molecular function
Evidence codes: IBA biological aspect of ancestor; IEA electronic annotation

Genes annotated directly (1):
- PIPOX: enables, IEA; IBA

GO term: L-pipecolate oxidase activity
Catalysis of the reaction: L-pipecolate + O2 = 2,3,4,5-tetrahydropyridine-2-carboxylate + H2O2 + H+. Delta1-piperideine-6-carboxylate is also known as 2,3,4,5-tetrahydropyridine-2-carboxylate.
Identifier: GO:0050031
Parent terms: is a oxidoreductase activity, acting on the CH-NH group of donors, oxygen as acceptor
